# Schwartz Jampel syndrome type 1

Organism: Homo sapiens
Source: Enrichr library Rare Diseases GeneRIF Gene Lists
Set type: genes associated with a disease
Resource: https://www.ncbi.nlm.nih.gov/gene/about-generif

Genes (134):
- ABCC9 (ATP binding cassette subfamily C member 9)
- ACAN (aggrecan)
- ACP5 (acid phosphatase 5, tartrate resistant)
- AGPS (alkylglycerone phosphate synthase)
- ANO5 (anoctamin 5)
- ATR (ATR checkpoint kinase)
- ATRIP (ATR interacting protein)
- B3GALT6 (beta-1,3-galactosyltransferase 6)
- BMP1 (bone morphogenetic protein 1)
- BMPR1B (bone morphogenetic protein receptor type 1B)
- CANT1 (calcium activated nucleotidase 1)
- CBFB (core-binding factor subunit beta)
- CCN6 (cellular communication network factor 6)
- CHST1 (carbohydrate sulfotransferase 1)
- CHST3 (carbohydrate sulfotransferase 3)
- CKB (creatine kinase B)
- CLCN7 (Cl-/H+ antiporter 7)
- COL10A1 (collagen type X alpha 1 chain)
- COL11A1 (collagen type XI alpha 1 chain)
- COL11A2 (collagen type XI alpha 2 chain)
- COL1A1 (collagen type I alpha 1 chain)
- COL1A2 (collagen type I alpha 2 chain)
- COL2A1 (collagen type II alpha 1 chain)
- COL9A1 (collagen type IX alpha 1 chain)
- COL9A2 (collagen type IX alpha 2 chain)
- COMP (cartilage oligomeric matrix protein)
- CREB3L1 (cAMP responsive element binding protein 3 like 1)
- CRTAP (cartilage associated protein)
- CSF1 (colony stimulating factor 1)
- CSMD3 (CUB and Sushi multiple domains 3)
- CUL4A (cullin 4A)
- CXCR4 (C-X-C motif chemokine receptor 4)
- DCN (decorin)
- DDB1 (damage specific DNA binding protein 1)
- DDR2 (discoidin domain receptor tyrosine kinase 2)
- DDRGK1 (DDRGK domain containing 1)
- DIO1 (iodothyronine deiodinase 1)
- DIO2 (iodothyronine deiodinase 2)
- DKK1 (dickkopf Wnt signaling pathway inhibitor 1)
- DYM (dymeclin)
- DYNC2H1 (dynein cytoplasmic 2 heavy chain 1)
- EIF2AK3 (eukaryotic translation initiation factor 2 alpha kinase 3)
- ESR1 (estrogen receptor 1)
- EXT1 (exostosin glycosyltransferase 1)
- EXT2 (exostosin glycosyltransferase 2)
- FAM111A (FAM111 trypsin like peptidase A)
- FAM20C (FAM20C golgi associated secretory pathway kinase)
- FGF23 (fibroblast growth factor 23)
- FGF3 (fibroblast growth factor 3)
- FGF8 (fibroblast growth factor 8)
- FGFR1 (fibroblast growth factor receptor 1)
- FGFR2 (fibroblast growth factor receptor 2)
- FGFR3 (fibroblast growth factor receptor 3)
- FIG4 (FIG4 phosphoinositide 5-phosphatase)
- FKBP10 (FKBP prolyl isomerase 10)
- FLNA (filamin A)
- FLNB (filamin B)
- FN1 (fibronectin 1)
- FOSL2 (FOS like 2, AP-1 transcription factor subunit)
- GDF5 (growth differentiation factor 5)
- GH1 (growth hormone 1)
- GNAS (GNAS complex locus)
- GNPAT (glyceronephosphate O-acyltransferase)
- GPATCH8 (G-patch domain containing 8)
- GPX4 (glutathione peroxidase 4)
- GRB10 (growth factor receptor bound protein 10)
- HDAC6 (histone deacetylase 6)
- HSPG2 (heparan sulfate proteoglycan 2)
- IDH1 (isocitrate dehydrogenase (NADP(+)) 1)
- IDH2 (isocitrate dehydrogenase (NADP(+)) 2)
- IER3IP1 (immediate early response 3 interacting protein 1)
- IFITM5 (interferon induced transmembrane protein 5)
- IGF1 (insulin like growth factor 1)
- IGFBP3 (insulin like growth factor binding protein 3)
- IHH (Indian hedgehog signaling molecule)
- IL1B (interleukin 1 beta)
- IRS4 (insulin receptor substrate 4)
- ITGB3 (integrin subunit beta 3)
- JUN (Jun proto-oncogene, AP-1 transcription factor subunit)
- KCNJ8 (potassium inwardly rectifying channel subfamily J member 8)
- KIAA0586 (KIAA0586)
- LIFR (LIF receptor subunit alpha)
- LRP5 (LDL receptor related protein 5)
- MATN3 (matrilin 3)
- MBTPS2 (membrane bound transcription factor peptidase, site 2)
- MEN1 (menin 1)
- MIR29B1 (microRNA 29b-1)
- MIR29B2 (microRNA 29b-2)
- MIR433 (microRNA 433)
- NEK1 (NIMA related kinase 1)
- NF1 (neurofibromin 1)
- NPPC (natriuretic peptide C)
- OSTM1 (osteoclastogenesis associated transmembrane protein 1)
- P3H1 (prolyl 3-hydroxylase 1)
- PDE4D (phosphodiesterase 4D)
- PEX5 (peroxisomal biogenesis factor 5)
- PEX7 (peroxisomal biogenesis factor 7)
- PLEK (pleckstrin)
- PLOD2 (procollagen-lysine,2-oxoglutarate 5-dioxygenase 2)
- PPIB (peptidylprolyl isomerase B)
- PTH1R (parathyroid hormone 1 receptor)
- PTPN11 (protein tyrosine phosphatase non-receptor type 11)
- RAB33B (RAB33B, member RAS oncogene family)
- RBX1 (ring-box 1)
- RMRP (RNA component of mitochondrial RNA processing endoribonuclease)
- RNU4ATAC (RNA, U4atac small nuclear)
- RUNX2 (RUNX family transcription factor 2)
- SACS (sacsin molecular chaperone)
- SCN9A (sodium voltage-gated channel alpha subunit 9)
- SERPINF1 (serpin family F member 1)
- SERPINH1 (serpin family H member 1)
- SHOX (SHOX homeobox)
- SLC26A2 (solute carrier family 26 member 2)
- SMARCAL1 (SNF2 related chromatin remodeling annealing helicase 1)
- SOST (sclerostin)
- SOX9 (SRY-box transcription factor 9)
- SPARC (secreted protein acidic and cysteine rich)
- SRC (SRC proto-oncogene, non-receptor tyrosine kinase)
- STAT3 (signal transducer and activator of transcription 3)
- TBL1XR1 (TBL1X/Y related 1)
- TCF7 (transcription factor 7)
- TCF7L2 (transcription factor 7 like 2)
- TGFB1 (transforming growth factor beta 1)
- TMEM38B (transmembrane protein 38B)
- TNF (tumor necrosis factor)
- TRPS1 (transcriptional repressor GATA binding 1)
- TRPV4 (transient receptor potential cation channel subfamily V member 4)
- VAV3 (vav guanine nucleotide exchange factor 3)
- VDR (vitamin D receptor)
- VEGFA (vascular endothelial growth factor A)
- VKORC1 (vitamin K epoxide reductase complex subunit 1)
- WDR35 (WD repeat domain 35)
- WNT1 (Wnt family member 1)
- XYLT1 (xylosyltransferase 1)
